GO term: 3-hydroxypropionyl-CoA dehydratase activity
Species: Dictyostelium discoideum
Database: Gene Ontology annotations
Description: Catalysis of the reaction: 3-hydroxypropionyl-CoA = acryloyl-CoA + H2O.
Identifier: GO:0043956
Synonyms: 3-hydroxy propionyl-CoA dehydratase activity
Parent terms: is a enoyl-CoA hydratase activity
Aspect: molecular function
Evidence codes: IEA electronic annotation; ISS sequence or structural similarity

Genes annotated directly (1):
- echs1 (enoyl Coenzyme A hydratase, mitochondrial): enables, ISS; IEA
